PMC6420765-12864 2019 5550 MOESM7 ESM.xlsx-Metabolism related-Metabolism Related Genes - ENRICH R - UP-regulated Genes On Polysome-Bound And Ribosome-Free Samples
Homo sapiens, Enrichr library Rummagene signatures

Study: PMC6420765
Set type: gene sets mined from supplementary tables of open-access papers
Resource: https://rummagene.com/

Labelled up (511):
A2M, ABCA1, ABCB4, ABCC3, ABCD1, ABCG1, ABCG2, ABHD14B, ACAA1, ACACB, ACADL, ACADS, ACADVL, ACAN, ACHE, ACMSD, ACO2, ACOT1, ACOT11, ACOT2, ACOX2, ACOX3, ACSF2, ACSL1, ACSL3,
ACSL5, ACSS2, ADCY4, ADCY5, ADCY6, ADCY7, ADCY9, ADH4, ADHFE1, ADSS1, AGPAT2, AGPAT3, AGRN, AGT, AGXT, AK1, AK8, AK9, AKR1B10, AKR1B15, AKR1C1, AKR1C2, AKR1C3, AKR1C4, AKR1D1,
AKT1, ALAD, ALAS1, ALAS2, ALB, ALDH1A1, ALDH1L1, ALDOA, ALDOB, ALOX15B, ALOX5, AMACR, AMN, AMPD2, AMY1A, AMY1B, AMY1C, AMY2A, AMY2B, ANGPTL4, ANKRD1, AOC2, AOC3, APOA1, APOA2,
APOA4, APOA5, APOB, APOC3, APOE, APOM, AQP1, ARF1, ARG1, ARL2BP, ARSA, ARV1, ASAH1, ASPG, ATP5F1D, ATP5F1E, ATP5F1EP2, ATP5MC2, ATP5MC3, AZIN2, B3GALT6, B3GAT3, B4GALT1, BCAT2, BCHE,
BCO2, BDH2, BGN, BLVRB, BMP1, CA3, CA5B, CACNA1C, CACNA1D, CACNB2, CACNB3, CARNS1, CDK19, CES1, CES1P1, CES2, CGA, CHPF, CHPF2, CHPT1, CHST1, CHST11, CHST12, CHST3, CHSY3,
CIAO2B, CIAO3, CKB, CKM, CKMT2, COQ6, COX14, COX4I1, COX5A, COX5B, COX6B1, COX6C, COX7B, COX8A, CPNE1, CPT1A, CPTP, CRAT, CRLS1, CRYL1, CSAD, CSGALNACT1, CSNK1G2, CSPG4, CUBN,
CYB5R1, CYB5R3, CYGB, CYP11A1, CYP19A1, CYP1A1, CYP24A1, CYP26B1, CYP27A1, CYP2D6, CYP2D7, CYP2E1, CYP2J2, CYP39A1, CYP3A5, CYP46A1, CYP51A1, D2HGDH, DCN, DCT, DDAH2, DDC, DECR1, DECR2, DEGS2,
DGAT1, DGAT2, DIO1, DIO2, DIO3, DMGDH, DPEP1, DPYD, DUOX1, DUOX2, ECI1, ENO3, EPHX2, EPM2A, ESD, ESRRA, ETFB, ETFDH, FABP1, FABP3, FASN, FAU, FBP1, FBP2, FH,
FHL2, FMO1, FMOD, FTCD, G0S2, GADL1, GALC, GALK1, GALT, GAMT, GBE1, GCGR, GCHFR, GCK, GDA, GDPD3, GDPD5, GGT5, GMPR, GNA11, GNAS, GNB2, GNG11, GNG5, GNG5B,
GNG7, GNG8, GNGT1, GNS, GOT1, GPC1, GPC3, GPC5, GPC6, GPCPD1, GPD1, GPI, GPT, GRHL1, GRHPR, GSTA1, GSTA2, GSTA3, GSTA5, GSTK1, GSTM2, GSTM3, GSTM4, GSTO1, GUK1,
GXYLT2, GYS1, HAAO, HADHB, HAGH, HAS1, HGD, HK2, HMGCLL1, HMGCS2, HNMT, HPD, HPSE2, HS6ST3, HSD17B1, HSD17B11, HSD17B14, HSPG2, HYAL1, IDH2, IDH3A, IDH3G, IDS, IDUA, INMT,
INPP4B, INPP5A, INPP5J, INPPL1, INSIG2, IP6K3, ISYNA1, ITPKB, ITPKC, ITPR1, KCNJ11, KYNU, LCAT, LDHA, LGMN, LIPC, LIPE, LIPG, LIPH, LMBRD1, LMF1, LMF2, LPCAT2, LPCAT4, LPGAT1,
LPIN1, LPIN2, LPIN3, LPL, LRP10, LRP12, LRP2, LUM, MAN2C1, MAOA, MAPKAPK2, MBOAT2, MBTPS2, MCEE, MDH1, MDH2, MED12, MED13L, MED15, MED16, MED25, MGLL, MGST2, MGST3, MOCS2,
MPC1, MPC2, MRI1, MTERF1, MTHFR, MTHFS, MTMR3, MTR, MTTP, MVD, NAALAD2, NAPRT, NCEH1, NCOA6, NCOR2, NDUFA1, NDUFA11, NDUFA13, NDUFA2, NDUFA3, NDUFAF3, NDUFB11, NDUFB5, NDUFB7, NDUFB9,
NDUFC1, NDUFS6, NDUFS7, NDUFS8, NDUFV1, NEU4, NFYC, NMNAT1, NNMT, NNT, NOS3, NOSTRIN, NPC1L1, NR1D1, NT5E, NT5M, NUBP2, NUBPL, NUDT18, NUDT19, NUDT4, OGDH, OPLAH, PANK4, PCK1,
PDHA1, PDK1, PDK2, PDK4, PEMT, PEX11A, PFKFB4, PFKL, PFKM, PFKP, PGLS, PHKA1, PHYKPL, PIK3C2B, PIK3R1, PIP5K1C, PLA2G4C, PLA2G4F, PLB1, PLCB1, PLCD1, PLCD3, PLCE1, PLD1, PLD3,
PLD6, PLIN1, PLIN2, PNMT, PNPLA2, PNPLA7, POMC, PPARA, PPARD, PPARG, PPARGC1A, PPM1K, PPP1R3C, PRELP, PRKACA, PRKAG2, PRKD1, PSMD9, PSME1, PSMF1, PTGDS, PTGES, PYGB, PYGM, RBP1,
RBP2, RBP4, RFK, RGL1, RPL13, RPL18, RPL29, RPS15, RPS27, RXRA, SAR1B, SARDH, SAT1, SC5D, SCARB1, SCP2, SDC1, SDC3, SDHA, SGPP2, SGSH, SLC10A1, SLC16A3, SLC16A8, SLC23A1,
SLC25A12, SLC25A20, SLC25A27, SLC25A37, SLC25A4, SLC27A1, SLC2A1, SLC2A2, SLC2A4, SLC2A5, SLC35D1, SLC46A1, SMARCD3, SMPD1, SMPD3, SNAP25, SPHK1, SPTLC3, SQOR, ST3GAL1, ST3GAL2, ST3GAL3, ST3GAL4, ST3GAL6, STK11,
STX1A, SUCLG1, SULT1A1, SULT1A2, SULT1A3, SULT1A4, SULT1B1, SULT1C2, SULT1C3, SULT1C4, SULT1E1, SULT2A1, SYNJ1, TEAD1, TEAD3, TECRL, THEM4, TPK1, TTR, TYMP, UBB, UCP3, UGT2B10, UGT2B11, UGT2B15,
UGT2B17, UGT2B28, UGT2B4, UGT2B7, UPB1, UQCR10, UQCRB, UQCRC2, VAMP2, WWTR1, ZDHHC8
